circadian regulation of translation
Mus musculus, Gene Ontology annotations

Any process that modulates the frequency, rate or extent of mRNA translation with a regularity of approximately 24 hours.

Identifier: GO:0097167
Synonyms: regulation of mRNA translation in response to circadian clock
Parent terms: is a regulation of translation; is a circadian rhythm
Aspect: biological process
Evidence codes: IDA direct assay; ISO sequence orthology; ISS sequence or structural similarity

Genes annotated directly (2):
- Hnrnpd (heterogeneous nuclear ribonucleoprotein D): involved in, ISS; ISO
- Rbm4 (RNA binding motif protein 4): involved in, IDA PMID:17264215
